Drugs and their targets in the Therapeutic Target Database (DSigDB)
Organism: Homo sapiens

SureCN12379571: inhibitor of HSD17B1
CHEMBL569885: inhibitor of HSD17B1
SureCN3020111: inhibitor of HSD17B1
CHEMBL488752: inhibitor of HSD17B1
CHEMBL570368: inhibitor of HSD17B1
EM-1745: inhibitor of HSD17B1
16-beta-ethoxymethyl-estrone: inhibitor of HSD17B1
CHEMBL572171: inhibitor of HSD17B1
SureCN7898375: inhibitor of HSD17B1
SureCN12379562: inhibitor of HSD17B1
3,3'-(1,2,4,5-tetrazine-3,6-diyl)diphenol: inhibitor of HSD17B1
SureCN12379569: inhibitor of HSD17B1
SureCN12379740: inhibitor of HSD17B1
CHEMBL1097417: inhibitor of HSD17B1
16-beta-hydroxymethyl-estradiol: inhibitor of HSD17B1
SureCN12379484: inhibitor of HSD17B1
AGN-PC-04UHYP: inhibitor of HSD17B1
SureCN1180468: inhibitor of HSD17B1
CHEMBL1096027: inhibitor of HSD17B1
CHEMBL576318: inhibitor of HSD17B1
SureCN1181050: inhibitor of HSD17B1
SureCN3015500: inhibitor of HSD17B1
SureCN1180998: inhibitor of HSD17B1
SureCN12379552: inhibitor of HSD17B1
SureCN12379722: inhibitor of HSD17B1
SureCN12871356: inhibitor of HSD17B1
SureCN12379725: inhibitor of HSD17B1
SureCN12379487: inhibitor of HSD17B1
CHEMBL1096375: inhibitor of HSD17B1
ethyl estrone-16-methylcarboxylate: inhibitor of HSD17B1
SureCN12379485: inhibitor of HSD17B1
SureCN1180118: inhibitor of HSD17B1
SureCN3007819: inhibitor of HSD17B1
16-(pyridin-4-yl)methyl-estradiol: inhibitor of HSD17B1
equilin: inhibitor of HSD17B1
CHEMBL566521: inhibitor of HSD17B1
CHEMBL1097014: inhibitor of HSD17B1
CHEMBL194873: inhibitor of HSD17B1
SureCN1180152: inhibitor of HSD17B1
CHEMBL568945: inhibitor of HSD17B1
